Transcription factor: ZNF136 (zinc finger protein 136)
Species: Homo sapiens
Database: ChEA3 tissue library, urinary
Content: genes co-expressed with the factor in samples of this tissue

Co-expressed genes (300):
C2orf80, IAPP, RP11-791G16.2, ZNF101, NBR2, MYL10, KLK10, HMGB1P39, MILR1, NPAP1P3, RP11-34P1.1, AC009967.3, GCM1, SPACA7, ZNF599, IZUMO1, IDO2, HEATR9, AC110926.4, PLA2G2C, TMC1, RP11-606M12.1, AC006509.7, MAGEB10, FANCD2OS,
RP11-333E13.4, NOTO, AC010287.1, ZNF7, RPL30P11, XXBAC-BCX105G6.12, AL360294.1, STMND1, RP11-347J14.4, ARPIN, C3orf70, FUT2BP, RP11-229P13.2, RP11-44D5.1, ZNF766, PCDH11X, MAST1, AC108925.1, RPL7AP65, PLCXD1, C17orf75, GCNA, TAS2R3, DUSP28, TSLIG1,
RP11-266I3.1, GMEB1, MARCHF9, RP5-859M6.1, TNFRSF9, AC005176.2, ZNF789, TSPAN10, RPS20P22, OR1AB1P, SPRYD4, TRAF3IP2, ARHGAP42P4, DAPK2, AC068044.1, RP11-449H3.1, RP11-820K3.3, TRAPPC5, GABPB2, YIPF4, SPATA31C1, ZBTB8A, SMAD2, EIF3EP2, ZBTB25,
PMCHL1, PCBD2, APOBEC3A, OPA3, HMGB3P21, CHST12, DZANK1, ZNF419, NDUFB4P8, LY6G5C, APOF, PDILT, PRR27, PNLIPP1, ACAN, RBM23, BPIFB5P, VENTXP4, FAM177A1, FCAR, AC013474.4, ORAI2, LY6G5B, MTPAP, NOL9,
FTLP10, RP11-648O15.1, NEK9, KRT8P29, RSPH10B2, RP1-296G17.3, CA5A, TERB2, AP006285.1, AP006285.2, TCEANC, ING5, FBXO43, PBOV1, DNAJC5B, BTBD10P2, ART3, RP11-1016B18.1, PSPN, ITGA2B, AMD1P4, ZNF382, RP11-444E17.6, HSCB, ZNF445,
LAT2, IMMP1L, UBE2V2, RPL21P135, COG8, ZNF713, MTND4P30, PRXL2C, TVP23C, DHRS7B, POMT2, COX6B2, RPS18P13, AC111200.2, PRKN, ZNF557, RP11-1348G14.1, C9orf85, AC092933.4, MTCO1P15, METTL2B, EPN1, UBE2Q2P2, IL40, VTI1A,
SETDB2, MRLN, TRIM73, ZNF763, SLC35E3, AGO3, HSPE1P10, FBXL20, CYB561A3, YWHAQP5, GPN2, RPP14, NRDE2, DDX17, CEP19, GATD1, HSH2D, AC105339.1, ZNF17, MSS51, CFAP300, DRC8, STKLD1, SPATA21, TYW5,
AP1M1, RP11-286N22.8, ANKLE2, RP13-198D9.4, CASP7, AL354828.2, MDM4, TBXA2R, NANOG, BTBD18, TM2D1, TRIM59, ARHGAP42P5, AC073551.1, CYP4F30P, TRAPPC2, RSPH3, ARL5C, UBE2L5, SLC36A3, RP5-961K14.2, PSMD10P2, RP11-597G23.1, SNRPD1, TMPRSS7,
BCAS4, GP1BA, ZDHHC24, TMEM192, AC010412.1, AC022405.1, HIF1AN, AL353898.1, TMEM67, TRPC5, ZNF383, HEMK1, BCLAF3, MORN3, ARMH2, PCDHA10, WDR73, NIPA2P4, RP11-430G17.1, NT5DC3, CABP4, RP11-10G12.2, ST3GAL2, VTI1BP4, GFI1B,
FAM131A, AC074019.2, RPS6P20, RPL10AP1, RP4-675G8.3, SCAND2P, IZUMO2, TTLL10, PEX26, CYRIB, ZNF90P3, IRGQ, MED28, EPB41L4A, ZFR2, LRIG2, KCNJ14, RILPL1, CCDC38, TRIM72, AKR1D1, PRAM1, SLC10A5P1, ABCB9, RP11-109N23.5,
BTN2A3P, CTD-2245F17.3, RP11-231P20.2, GNG4, TLCD2, TMEM68, SAMD4B, TSLIG3C, ISLR2, SWSAP1, AC007325.1, PSTK, LRRC36, DPPA2P2, NPAP1P2, RPS27L, MPV17L, RP11-111F16.2, EXOSC6, TBX6, BRCA1, ETF1P2, MTND2P12, RP11-395P16.1, RP11-452G18.1,
RPL15P4, PSMD9, GPR12, RP1-303A1.1, PRDX3P2, DAND5, FLJ42102, KIAA1958, SSU72, GEMIN6, TRMT10B, FAM227A, MPIG6B, CASP6, EMC3-AS1, KCNK6, KLB, AP5S1, DPY19L4, ZNF431, ESCO1, AC016712.1, EFCAB11, ANKRD54, RP11-365D23.2
